# posterior body dumpy

Organism: Caenorhabditis elegans
Source: WormBase phenotype annotations

The posterior part of the worm is shorter and stouter compared to control animals.

Genes whose perturbation gives this phenotype (5):
- skr-9 (Skp1-related protein): (RNAi) WBPaper00005128
- skr-8 (Skp1-related protein): (RNAi) WBPaper00005128
- unc-105 (Degenerin-like protein unc-105): (allele) WBPaper00000914
- skr-10 (Skp1-related protein): (RNAi) WBPaper00005128
- skr-7 (Skp1-related protein): (RNAi) WBPaper00005128

Identifier: WBPhenotype:0001328
Parent terms: is a posterior body morphology variant
